FAHD2A (Homo sapiens): relations recorded in curated interaction databases

FAHD2A interacts with ACAA2 (BioGRID) [PMID 31536960]; ACOT1 (BioGRID) [PMID 31536960]; AKR1C2 (BioGRID) [PMID 35831314]; ALDH7A1 (BioGRID) [PMID 26344197]; ANXA11 (BioGRID) [PMID 35831314]; ANXA7 (BioGRID) [PMID 35831314]; BOLA3 (IntAct/BioGRID) [PMID 26186194, 28514442, 33961781]; CALR (IntAct) [PMID 32814053]; CAT (BioGRID) [PMID 26344197]; CD7 (BioGRID) [PMID 33961781]; CFL1 (BioGRID) [PMID 31536960]; CMPK1 (BioGRID) [PMID 31536960]; DBT (IntAct/BioGRID) [PMID 26186194, 28514442, 33961781]; DLST (IntAct) [PMID 32814053]; DSTN (BioGRID) [PMID 31536960]; FAHD2B (IntAct/BioGRID) [PMID 26186194, 28514442, 33961781]; FCER1A (BioGRID) [PMID 33961781]; FCGR2A (IntAct/BioGRID) [PMID 26186194, 28514442]; FH (BioGRID) [PMID 26344197]; GRHPR (BioGRID) [PMID 31536960]; HDHD3 (BioGRID) [PMID 31536960]; HINT2 (BioGRID) [PMID 31536960]; HMCES (BioGRID) [PMID 33961781]; HNF4A (BIND) [PMID 14988562]; ISOC2 (BioGRID) [PMID 31536960].
FAHD2A interacts with LCN8 (BioGRID) [PMID 33961781]; LGALS3 (BioGRID) [PMID 31536960]; MIF (BioGRID) [PMID 35831314]; MPST (BioGRID) [PMID 31536960]; MSRB2 (BioGRID) [PMID 31536960]; NEK7 (IntAct) [PMID 32814053]; NENF (BioGRID) [PMID 31536960]; OMP (BioGRID) [PMID 33961781]; PARK7 (BioGRID) [PMID 31536960]; PIR (BioGRID) [PMID 35831314]; PKM (BioGRID) [PMID 31536960]; POLDIP2 (BioGRID) [PMID 31536960]; PRDX5 (BioGRID) [PMID 31536960]; RIGI (BioGRID) [PMID 32513696]; SELENBP1 (BioGRID) [PMID 35831314]; SETX (BioGRID) [PMID 33961781]; SOD2 (BioGRID) [PMID 31536960, 35831314]; SORD (BioGRID) [PMID 26344197]; SOX2 (IntAct/BioGRID) [PMID 26186194, 28514442, 33961781]; SPRTN (BioGRID) [PMID 33567341]; TAS2R41 (IntAct/BioGRID) [PMID 28514442]; THEM4 (BioGRID) [PMID 31536960]; TRIM67 (BioGRID) [PMID 36215168]; TST (BioGRID) [PMID 31536960, 35831314]; UCHL1 (BioGRID) [PMID 31536960].
FAHD2A interacts with WDFY1 (BioGRID) [PMID 26344197]; ZNF287 (BioGRID) [PMID 33961781].